Organism: Homo sapiens
Source: Enrichr library DisGeNET
Set type: genes associated with a disease
Resource: https://www.disgenet.org

Genes (18):
ATP8B4 CEP152 CTXN2 DEF8 DUT HERC2 IRF4 LINC01491 MC1R PRTFDC1 RALY SEMA6D SHC4 SLC12A1 SLC24A5 SLC45A2 SLFN12L TYR

Gene list: Skin Pigmentation
